Organism: Homo sapiens
Source: miEAA, miRPathDB GO Biological process mature

microRNAs (18):
hsa-miR-155-5p, hsa-miR-135a-5p, hsa-miR-451a, hsa-miR-21-5p, hsa-miR-33a-5p, hsa-miR-126-3p, hsa-miR-19a-3p, hsa-miR-422a, hsa-miR-199a-3p, hsa-miR-4800-3p, hsa-miR-205-5p, hsa-miR-130a-3p, hsa-miR-22-3p, hsa-miR-99a-5p, hsa-miR-425-3p, hsa-miR-30c-5p, hsa-miR-199a-5p, hsa-miR-152-3p

microRNA set: cellular lipid metabolic process
